Genetic Skin Diseases
Homo sapiens, Rat Genome Database disease ontology annotations

Diseases of the skin with a genetic component, usually the result of various inborn errors of metabolism.

Identifier: DOID:9007168
Synonyms: Genetic Skin Disease; hereditary skin disorder
Parent terms: is a skin disease; is a genetic disease
Child terms with annotated genes: xeroderma pigmentosum (13); Hailey-Hailey disease (1); white sponge nevus (2); Muir-Torre syndrome (3); erythrokeratodermia variabilis (9); monilethrix (3); primary cutaneous amyloidosis (5); arterial tortuosity syndrome (5); spinocerebellar ataxia 34 (1); Dowling-Degos disease (4); peeling skin syndrome (7); dyschromatosis universalis hereditaria (2); orofaciodigital syndrome IX (2); poikiloderma with neutropenia (1); autosomal recessive congenital ichthyosis (35); bullous congenital ichthyosiform erythroderma (2); geroderma osteodysplasticum (1); adermatoglyphia (1); progressive osseous heteroplasia (6); prolidase deficiency (1); stiff skin syndrome (1); plasminogen deficiency type I (1); hyaline fibromatosis syndrome (2); X-linked reticulate pigmentary disorder (1); trichothiodystrophy (12); Bloch-Sulzberger syndrome (2); cutaneous porphyria (4); Ehlers-Danlos syndrome (46); lipoid proteinosis (1); Sjogren-Larsson syndrome (2); X-linked ichthyosis (1); ichthyosis vulgaris (4); ectodermal dysplasia (166); dyskeratosis congenita (28); epidermolysis bullosa (32); Rothmund-Thomson syndrome (3); keratosis follicularis (16); pseudoxanthoma elasticum (11); cutis laxa (46); atopic dermatitis (139); palmoplantar keratosis (39); porokeratosis (6); epidermolytic hyperkeratosis (9); Actinic Prurigo (1); Vohwinkel Syndrome, Variant Form (1); Albinism (78); Isolated Osteopoikilosis (2); Keratolytic Winter Erythema (1); Hereditary Sclerosing Poikiloderma (1); Hepatic Porphyrias (20); Hereditary Autoinflammatory Diseases (147); Keratosis Linearis with Ichthyosis Congenita and Sclerosing Keratoderma (1); Congenital Erythroderma with Palmoplantar Keratoderma, Hypotrichosis, and Hyper-IgE (2); Autoinflammation with Arthritis and Dyskeratosis (1)
Further genes annotated only to more specific terms: 733
Evidence codes: IAGP association of genotype and phenotype

Genes annotated directly (4):
- BRIP1 (BRCA1 interacting DNA helicase 1): IAGP from ClinVar PMID:22237106
- KRT13 (keratin 13): susceptibility, IAGP PMID:7493031
- KRT4 (keratin 4): susceptibility, IAGP PMID:7493030
- PTCH1 (patched 1): IAGP from ClinVar
